Organism: Mus musculus
Source: Rat Genome Database disease ontology annotations
Evidence codes: IAGP association of genotype and phenotype; ISO sequence orthology

Genes annotated directly (1):
- Mafb (MAF bZIP transcription factor B): IAGP from MouseDO; ISO from OMIM; ISO from ClinVar PMID:20436469

Disease: multicentric carpotarsal osteolysis syndrome
A syndrome characterized by progressive loss of bone, typically involving the carpal and tarsal bones, and in many cases chronic renal failure that has material basis in heterozygous mutation in the MAFB gene on chromosome 20q12.
Identifier: DOID:0111534
Synonyms: hereditary osteolysis of carpal bones with or without nephropathy; idiopathic multicentric osteolysis with or without nephropathy; MCTO; multicentric carpo-tarsal osteolysis with or without nephropathy; multicentric osteolysis, autosomal dominant; multicentric osteolysis nephropathy
Parent terms: is a autosomal dominant disease; is a syndrome; is a Osteolysis Hereditary Multicentric
